Organism: Canis lupus familiaris
Source: Gene Ontology annotations
Aspect: molecular function
Evidence codes: IEA electronic annotation

Genes annotated directly (1):
- SART3 (spliceosome associated factor 3, U4/U6 recycling protein): enables, IEA

GO term: U6atac snRNA binding
Binding to a U6atac small nuclear RNA (U6atac snRNA).
Identifier: GO:0030624
Parent terms: is a snRNA binding
